Organism: Homo sapiens
Source: Harmonizome dataset Reactome Pathways 2014
Set type: pathway

Genes (20):
CCT2 CCT3 CCT4 CCT5 CCT6A CCT7 CCT8 TCP1 TUBA1A TUBA1B TUBA1C TUBA3C TUBA4A TUBB1 TUBB2A TUBB2B TUBB3 TUBB4A TUBB4B TUBB6

Set: Formation of tubulin folding intermediates by CCT/TriC
Link: http://www.reactome.org/PathwayBrowser/#/R-HSA-389960
